Phenotype: neuronal action potential
Species: Danio rerio
Database: ZFIN single-gene phenotypes, by affected structure or process
Description: An action potential that occurs in a neuron.
Identifier: GO:0019228
Parent terms: is a action potential; part of transmission of nerve impulse
Aspect: biological process

Genes whose perturbation gives this phenotype (3):
- chd2 (chromodomain helicase DNA binding protein 2): (ictal) WT + MO1-chd2 ZDB-PUB-131218-5
- pigu (phosphatidylinositol glycan anchor biosynthesis, class U): (process quality) pigu<mi310/mi310> ZDB-PUB-100420-35
- scn1lab (sodium channel, voltage-gated, type I like, alpha b): (ictal) scn1lab<s552/s552> ZDB-PUB-130905-29
